# smooth muscle cell proliferation

Organism: Mus musculus
Source: Gene Ontology annotations
Aspect: biological process
Evidence codes: IDA direct assay; IEA electronic annotation; IMP mutant phenotype; ISO sequence orthology; ISS sequence or structural similarity

The multiplication or reproduction of smooth muscle cells, resulting in the expansion of a cell population.

Genes annotated directly (5):
- Naa35 (N(alpha)-acetyltransferase 35, NatC auxiliary subunit): involved in, IMP PMID:16484612
- Agt (angiotensinogen): acts upstream of or within, IDA (occurs in ureter) PMID:9788961; IMP (occurs in renal pelvis) PMID:9788961 | involved in, ISO
- Nol3 (nucleolar protein 3 (apoptosis repressor with CARD domain)): involved in, ISO
- Ccn3 (cellular communication network factor 3): involved in, IMP PMID:20139355; ISS; IEA; ISO
- Ednra (endothelin receptor type A): involved in, ISO

Further genes annotated to more specific terms (6):
Ddit3, Poldip2, Mir504, Spon2, Enpp1, Prnp

Identifier: GO:0048659
Synonyms: SMC proliferation
Parent terms: is a muscle cell proliferation
Child terms with annotated genes: vascular associated smooth muscle cell proliferation (6)
